# Monooxygenases (MOOX)

Organism: Drosophila melanogaster
Source: FlyBase gene groups

Monooxygenases, nad(p)h as one donor (OXRPMON) (5):
Fmo-1, Fmo-2, Mical, cn, Nos

Unclassified monooxygenases (MOOX-U) (8):
- Coq6 (Coenzyme Q6)
- CG11162 (uncharacterized protein)
- Fa2h (Fatty acid 2-hydroxylase)
- CG1998 (uncharacterized protein)
- nero (nero)
- Miox (Myo-inositol oxygenase)
- Coq7 (Coenzyme Q7)
- Ho (Heme oxygenase)

Monooxygenases, reduced ascorbate as one donor (OXRPMOA) (4):
CG5235 olf413 Phm Tbh

Cytochrome p450 (CYP450) (87):
Cyp12a4, Cyp12a5, Cyp12b2, Cyp12c1, Cyp12d1-d, Cyp12d1-p, Cyp12e1, Cyp18a1, Cyp28a5, Cyp28c1, Cyp28d1, Cyp28d2, Cyp301a1, Cyp303a1, Cyp304a1, Cyp305a1, Cyp308a1, Cyp309a1, Cyp309a2, Cyp310a1, Cyp311a1, Cyp312a1, Cyp313a1, Cyp313a2, Cyp313a3,
Cyp313a4, Cyp313a5, Cyp313b1, Cyp316a1, Cyp317a1, Cyp318a1, Cyp49a1, Cyp4aa1, Cyp4ac1, Cyp4ac2, Cyp4ac3, Cyp4ad1, Cyp4ae1, Cyp4c3, Cyp4d1, Cyp4d14, Cyp4d2, Cyp4d20, Cyp4d21, Cyp4d8, Cyp4e1, Cyp4e2, Cyp4e3, Cyp4g1, Cyp4g15,
Cyp4p1, Cyp4p2, Cyp4p3, Cyp4s3, Cyp6a13, Cyp6a14, Cyp6a17, Cyp6a18, Cyp6a19, Cyp6a2, Cyp6a20, Cyp6a21, Cyp6a22, Cyp6a23, Cyp6a8, Cyp6a9, Cyp6d2, Cyp6d4, Cyp6d5, Cyp6g1, Cyp6g2, Cyp6t1, Cyp6t3, Cyp6u1, Cyp6v1,
Cyp6w1, Cyp9b1, Cyp9b2, Cyp9c1, Cyp9f2, Cyp9h1, dib, phtm, sad, shd, spo, spok

Monooxygenases, reduced pteridine as one donor (OXRPMOP) (3):
Hn, ple, Trhn

Phenoloxidases (PO) (4):
- PPO3 (Prophenoloxidase 3)
- stw (straw)
- PPO1 (Prophenoloxidase 1)
- PPO2 (Prophenoloxidase 2)

Identifier: FBgg0001708
Parent terms: subgroup of Oxidoreductases (OXR)
Child terms with annotated genes: Monooxygenases, nad(p)h as one donor (OXRPMON) (5); Unclassified monooxygenases (MOOX-U) (8); Monooxygenases, reduced ascorbate as one donor (OXRPMOA) (4); Cytochrome p450 (CYP450) (87); Monooxygenases, reduced pteridine as one donor (OXRPMOP) (3); Phenoloxidases (PO) (4)
